CIDEB (Homo sapiens): relations recorded in MSigDB transcription factor motif sets

CIDEB has its expression controlled by MYOD1; TLX2; ZBTB14.